intra-S DNA damage checkpoint (GO:0031573)
Caenorhabditis elegans, WormEnrichr library Coexpression Predicted GO Biological Process 2018

Set type: genes predicted for the term from their co-expression with genes already linked to it

Genes (44):
- ari-1.4 (Ariadne domain-containing protein;RBR-type E3 ubiquitin transferase)
- asfl-1 (putative histone chaperone asf-1-like protein)
- atx-3 (Ataxin-3 homolog)
- bub-3 (Mitotic checkpoint protein bub-3)
- cas-2 (C-CAP/cofactor C-like domain-containing protein)
- cep-1 (Transcription factor cep-1)
- chl-1 (ATP-dependent DNA helicase chl-1)
- com-1 (DNA endonuclease activator Ctp1 C-terminal domain-containing protein)
- ctf-4 (WDHD1/CFT4 second beta-propeller domain-containing protein)
- dna-2 (DNA replication ATP-dependent helicase/nuclease DNA2)
- dscc-1 (Sister chromatid cohesion protein DCC1)
- eri-1 (3'-5' exonuclease eri-1)
- exo-3 (DNA-(apurinic or apyrimidinic site) endonuclease;exodeoxyribonuclease III)
- F52B5.2 (Protein kinase domain-containing protein)
- fem-3 (Sex-determination protein fem-3)
- gld-3 (Defective in germ line development protein 3)
- hop-1 (Presenilin hop-1)
- hsr-9 (Protein hsr-9)
- htp-3 (HORMA domain-containing protein)
- ifet-1 (Translational repressor ifet-1)
- inx-22 (Innexin)
- mcm-10 (Protein MCM10 homolog)
- msh-6 (DNA mismatch repair protein)
- mut-7 (Exonuclease mut-7)
- nasp-2 (Tetratricopeptide SHNi-TPR domain-containing protein)
- nse-4 (Non-structural maintenance of chromosomes element 4)
- orc-1 (Origin recognition complex subunit 1)
- pash-1 (DRBM domain-containing protein)
- pig-1 (Maternal embryonic leucine zipper kinase)
- plk-1 (Serine/threonine-protein kinase plk-1)
- pold-1 (DNA polymerase delta catalytic subunit)
- polh-1 (DNA polymerase eta)
- rad-51 (DNA repair protein RAD51 homolog)
- rcor-1 (REST corepressor rcor-1)
- scc-1 (Sister chromatid cohesion protein 1)
- snpc-1.2 (SNAPc (Small Nuclear RNA Activating Complex) homolog)
- such-1 (Suppressor of spindle checkpoint defect 1)
- sun-1 (Sun domain-containing protein 1)
- sut-6 (FHA domain-containing protein)
- swah-1 (ANK_REP_REGION domain-containing protein)
- tdpt-1 (5'-tyrosyl-DNA phosphodiesterase)
- tim-1 (Protein timeless homolog)
- wee-1.3 (Membrane-associated tyrosine- and threonine-specific cdc2-inhibitory kinase wee-1.3)
- ztf-8 (C2H2-type domain-containing protein)
